# Processive synthesis on the lagging strand

Organism: Homo sapiens
Source: Harmonizome dataset Reactome Pathways 2024
Set type: pathway
Association: protein-pathway associations from curated pathways
Measurement: association by literature curation

Genes (15):
PCNA, POLD1, RPA3, DNA2, POLD3, RPA1, POLD4, POLD2, LIG1, POLA1, FEN1, PRIM1, POLA2, RPA2, PRIM2

Link: https://reactome.org/PathwayBrowser/#/R-HSA-69183
